Kinase: MYLK (myosin light chain kinase)
Species: Homo sapiens
Database: KEA3, BioGRID 2021 library
Content: binding partners from BioGRID

Interacting proteins (22):
PPP1CB, GOPC, PRKG2, HNRNPAB, MYLK2, MLC1, TP53, SRC, MYO19, ANLN, CALM1, MYC, PAK1, APPBP2, CTTN, ALK, SDR42E2, VIRMA, MYH9, HSPB1, PRNP, TEX101
